agammaglobulinemia 8B
Danio rerio, Alliance of Genome Resources disease annotations

An agammaglobulinemia that is characterized by onset of recurrent infections in early childhood and that has material basis in homozygous loss-of-function mutation in the TCF3 gene on chromosome 19p13.

Identifier: DOID:0081143
Synonyms: agammaglobulinemia 8B, autosomal recessive; agammaglobulinemia, autosomal recessive, due to TCF3 defect; AGM8B
Parent terms: is a autosomal recessive disease; is a Agammaglobulinemia 8
Evidence codes: IEA electronic annotation

Associated genes (2):
- tcf3a (transcription factor 3a): implicated via orthology, IEA based on TCF3 (Hsa)
- tcf3b (transcription factor 3b): implicated via orthology, IEA based on TCF3 (Hsa)
